Organism: Homo sapiens
Source: Harmonizome dataset GeneSigDB Published Gene Signatures
Set type: PubMedID
Association: gene-PubMedID associations by PubMedID of publication reporting gene signature
Measurement: association by data aggregation

Genes (23):
BCAS1, BCL2, CTDP1, DCC, E2F1, ELMO2, FOLR1, GRP, JAK2, MALT1, MCF2, MLLT3, MTAP, MYBL2, MYC, NCOA3, PTPN1, PTPRG, PVT1, SMAD4, TEK, TGIF2, ZNF217

Gene list: 15723654-Table2
Study: PMID:15723654
Link: http://genesigdb.org/genesigdb/signaturedetail.jsp?signatureId=15723654-Table2
